# nimodipine

Organism: Rattus norvegicus
Source: DrugCentral

Targets (4):
- Adora1 (adenosine A1 receptor): pKi 4.7; gpcr
- Adora2a (adenosine A2a receptor): pKi 4.35; gpcr
- Cacna1c (calcium voltage-gated channel subunit alpha1 C): gating inhibitor; pIC50 6.8; ion channel
- Cacna1d (calcium voltage-gated channel subunit alpha1 D): gating inhibitor; pIC50 6.6; ion channel
